Organism: Mus musculus
Source: Gene Ontology annotations
Aspect: biological process
Evidence codes: IDA direct assay; IEA electronic annotation; ISO sequence orthology

Genes annotated directly (3):
- Edem2 (ER degradation enhancer, mannosidase alpha-like 2): involved in, IDA (part of ubiquitin-dependent glycoprotein ERAD pathway) PMID:24200403; IEA; ISO
- Bcap31 (B cell receptor associated protein 31): involved in, ISO
- Edem1 (ER degradation enhancer, mannosidase alpha-like 1): involved in, IDA PMID:24200403; IEA; ISO

GO term: positive regulation of retrograde protein transport, ER to cytosol
Any process that activates or increases the frequency, rate or extent of retrograde protein transport, ER to cytosol.
Identifier: GO:1904154
Synonyms: positive regulation of protein dislocation from ER; positive regulation of protein retrotranslocation from ER; positive regulation of retrograde protein transport, endoplasmic reticulum to cytosol; up regulation of protein dislocation from ER; up regulation of retrograde protein transport, endoplasmic reticulum to cytosol; up regulation of retrograde protein transport, ER to cytosol
Parent terms: is a positive regulation of protein transport; is a regulation of retrograde protein transport, ER to cytosol
Regulates: positively regulates retrograde protein transport, ER to cytosol
